decreased RNA level during cellular response to calcium ion
Schizosaccharomyces pombe, PomBase single-locus phenotype annotations

A cell phenotype observed in the vegetative growth phase of the life cycle in which the amount of RNA measured in a cell during a cellular response to calcium ions is lower than normal. Total RNA or a specific RNA may be affected.

Identifier: FYPO:0004477
Synonyms: decreased RNA level during cellular response to calcium; decreased RNA level during cellular response to calcium ion during vegetative growth; decreased transcript level during cellular response to calcium ion; reduced RNA level during cellular response to calcium ion
Parent terms: is a decreased RNA level during vegetative growth

Genes whose perturbation gives this phenotype (2):
- ppb1 (calcium-dependent serine/threonine protein phosphatase calcineurin catalytic subunit Ppb1): ppb1delta (deletion, transcript expression level) PMID:14723709
- prz1 (calcineurin-responsive transcription factor Prz1): prz1delta (deletion, transcript expression level) PMID:14723709; prz1delta (deletion, transcript expression level) PMID:25081204
